Organism: Homo sapiens
Source: miEAA, MNDR precursor

microRNAs (134):
hsa-let-7a-1, hsa-let-7a-2, hsa-let-7a-3, hsa-let-7b, hsa-let-7f-1, hsa-let-7f-2, hsa-mir-1-1, hsa-mir-1-2, hsa-mir-101-1, hsa-mir-101-2, hsa-mir-103a-1, hsa-mir-103a-2, hsa-mir-103b-1, hsa-mir-103b-2, hsa-mir-105-1, hsa-mir-105-2, hsa-mir-1233-1, hsa-mir-1233-2, hsa-mir-124-1, hsa-mir-124-2, hsa-mir-124-3, hsa-mir-125b-1, hsa-mir-125b-2, hsa-mir-128-1, hsa-mir-128-2,
hsa-mir-1285-1, hsa-mir-1285-2, hsa-mir-129-1, hsa-mir-129-2, hsa-mir-1302-1, hsa-mir-1302-2, hsa-mir-1302-3, hsa-mir-1302-4, hsa-mir-1302-5, hsa-mir-1302-6, hsa-mir-1302-7, hsa-mir-1302-8, hsa-mir-133a-1, hsa-mir-133a-2, hsa-mir-135a-1, hsa-mir-135a-2, hsa-mir-138-1, hsa-mir-138-2, hsa-mir-146a, hsa-mir-153-1, hsa-mir-153-2, hsa-mir-16-1, hsa-mir-16-2, hsa-mir-181a-1, hsa-mir-181a-2,
hsa-mir-181b-1, hsa-mir-181b-2, hsa-mir-194-1, hsa-mir-194-2, hsa-mir-196a-1, hsa-mir-196a-2, hsa-mir-199a-1, hsa-mir-199a-2, hsa-mir-19b-1, hsa-mir-19b-2, hsa-mir-218-1, hsa-mir-218-2, hsa-mir-24-1, hsa-mir-24-2, hsa-mir-26a-1, hsa-mir-26a-2, hsa-mir-29b-1, hsa-mir-29b-2, hsa-mir-30c-1, hsa-mir-30c-2, hsa-mir-3130-1, hsa-mir-3130-2, hsa-mir-3179-1, hsa-mir-3179-2, hsa-mir-3179-3,
hsa-mir-320b-1, hsa-mir-320b-2, hsa-mir-320c-1, hsa-mir-320c-2, hsa-mir-320d-1, hsa-mir-320d-2, hsa-mir-329-1, hsa-mir-329-2, hsa-mir-376a-1, hsa-mir-376a-2, hsa-mir-378d-1, hsa-mir-378d-2, hsa-mir-450a-1, hsa-mir-450a-2, hsa-mir-509-1, hsa-mir-509-2, hsa-mir-509-3, hsa-mir-512-1, hsa-mir-512-2, hsa-mir-513a-1, hsa-mir-513a-2, hsa-mir-514a-1, hsa-mir-514a-2, hsa-mir-514a-3, hsa-mir-515-1,
hsa-mir-515-2, hsa-mir-516a-1, hsa-mir-516a-2, hsa-mir-516b-1, hsa-mir-516b-2, hsa-mir-518a-1, hsa-mir-518a-2, hsa-mir-519a-1, hsa-mir-519a-2, hsa-mir-521-1, hsa-mir-521-2, hsa-mir-526a-1, hsa-mir-526a-2, hsa-mir-548a-1, hsa-mir-548a-2, hsa-mir-548a-3, hsa-mir-548d-1, hsa-mir-548d-2, hsa-mir-550a-1, hsa-mir-550a-2, hsa-mir-550a-3, hsa-mir-550b-1, hsa-mir-550b-2, hsa-mir-7-1, hsa-mir-7-2,
hsa-mir-7-3, hsa-mir-9-1, hsa-mir-9-2, hsa-mir-9-3, hsa-mir-92a-1, hsa-mir-92a-2, hsa-mir-941-1, hsa-mir-941-3, hsa-mir-941-4

microRNA set: Gerstmann-straussler-scheinker syndrome
